Organism: Homo sapiens
Source: Harmonizome dataset HuGE Navigator Gene-Phenotype Associations
Set type: phenotype
Association: gene-phenotype associations by automated GWAS curation
Measurement: genetic association by text-mining

Genes (20):
ADCYAP1 BHLHE40 BHLHE41 BMAL1 BMAL2 CLOCK CRY1 CRY2 CSNK1E DBP NPAS2 NR1D1 PER1 PER2 PER3 RORA SIRT1 TIMELESS VIP VIPR2

Set: Chronobiology Disorders
